Organism: Homo sapiens
Source: Harmonizome dataset GeneSigDB Published Gene Signatures
Set type: PubMedID
Association: gene-PubMedID associations by PubMedID of publication reporting gene signature
Measurement: association by data aggregation

Genes (23):
CLEC4M, CFP, GCDH, RIDA, AASS, PPARGC1A, CYP11A1, CYB5A, ACAA2, MASP2, SDS, TENM1, DDT, MTHFS, FAH, GNE, ABAT, CRP, CYP1A2, C6, ETFA, IL17RA, ALDOB

Set: 19061838-TableS6b
Study: PMID:19061838
Link: http://genesigdb.org/genesigdb/signaturedetail.jsp?signatureId=19061838-TableS6b
